Organism: Homo sapiens
Source: HGNC gene groups

Members (3):
- ARHGEF38 (Rho guanine nucleotide exchange factor 38)
- DNMBP (dynamin binding protein)
- ARHGEF37 (Rho guanine nucleotide exchange factor 37)

Gene group: BAR and Dbl domain containing
References: PMID:16413298, PMID:30926623.
Identifier: HGNC group 1924
Parent terms: subgroup of AH/BAR superfamily
